Compound: CC-90005
Species: Homo sapiens
Database: Probes & Drugs

Targets (5):
- CYP2C19 (cytochrome P450 family 2 subfamily C member 19): biochemical pActivity 5.23
- CYP2C9 (cytochrome P450 family 2 subfamily C member 9): biochemical pActivity 5.1
- HRH1 (histamine receptor H1): biochemical pActivity 4.96
- PRKCD (protein kinase C delta): inhibitor; biochemical pActivity 5.35
- PRKCQ (protein kinase C theta): inhibitor; biochemical pActivity 8.1
